HES2
Homo sapiens, Harmonizome dataset JASPAR Predicted Human Transcription Factor Targets 2025

Link: https://ncbi.nlm.nih.gov/gene/54626
Set type: transcription factor
Association: target gene-transcription factor associations predicted using known transcription factor binding site motifs
Measurement: association by computational motif search

Genes (2500):
QTGAL, POTEH, POTEM, USP9Y, POTEB3, EPS8L2, GET4, TRIM71, SMIM29, TFDP3, MRPL23, RNASEH1, CEBPA, ADCY8, CERS1, TEX28, SRMS, SALL3, SCO2, IKZF2, LRIG3, FN3K, H4C15, POTEJ, TKTL1,
GTPBP6, CIART, NPIPA2, ZNF565, SAP25, ACHE, TCF3, POTEI, IL3RA, SHISA8, ZBTB21, UBL4A, MCRIP2, SUMO2, H3C13, HS3ST3A1, ARFGAP3, TAFA5, MRPL40, METTL26, PGRMC2, SMARCA4, ITM2C, SCGB1D1, CBX7,
ADAMTS17, CLMN, ARHGAP35, RBM14-RBM4, CELSR1, ADCY9, PPP2R3B, FAM174C, NKIRAS1, IGF1R, COMMD3-BMI1, FAM184B, LONP1, RRP1B, ZZZ3, MAP7D2, ILF3, SLCO4A1, ACTR3C, ATOX1, TMEM185B, PLD6, DMTN, ANKS1B, HS3ST5,
COX20, BRSK2, GNPTG, RTL6, FRAT2, SNX32, DOCK5, USP25, STAT5B, GRK5, FBXL13, SDK1, KDM2A, TMEM170B, NKX6-3, CTBP1, MEX3D, AK8, C2CD2, POTEC, TUBGCP3, RNF208, ERBB4, ZNF692, BID,
PTK2, PLXNA3, RNF166, CTU2, HSD17B4, CCNI, HM13, IFT25, KDELR2, ATRNL1, CDC42, TARBP1, KLF4, TECPR1, SRCIN1, H2AC11, GSR, ZNF787, ADGRB2, RAPGEF5, ELOVL2, KLF15, MYO1E, ERG, MPC1L,
CST7, CPLX3, ZNRF2, CATSPERD, ENO1, TRAF3, HGH1, YDJC, HRAS, PCDHGA5, TGIF2-RAB5IF, AMDHD2, PATZ1, IFRD2, RAB11FIP2, TPTE, DDHD1, CFAP276, GATD1, PLPP2, SYCP2, RALGAPA2, NAPB, RRP7A, DDX18,
MMP21, CCSAP, SLC7A5, DYM, TNRC6C, LMBR1, DUSP8, ATP2A3, PANK4, FHDC1, CSF2RA, QKI, PLCXD1, FXYD2, UBALD1, CBX6, SIPA1L3, DHDDS, SLC33A2, FOXO6, NANP, CDV3, LINGO3, INSR, AGO4,
GAA, JPH1, ATOH7, IGFBP3, CFAP99, NOD2, CTSF, EBF3, MTCL1, RAB11FIP3, MOCOS, CCDC85C, CPXM1, DUSP2, RHPN1, TACC3, ATP9B, BRF1, FLNA, SRFBP1, XKR8, SLC38A1, XYLT2, RPS6KA5, RILPL1,
TRIM35, HOXA4, SFTPC, MRPL20, CHORDC1, PPP1R3G, TFDP1, ABCC8, TMEM163, ALDH3B1, REEP1, RNF170, SFTPA2, RGS14, CARM1, TRMT2A, ZFPM1, CDYL2, EHMT2, HNRNPC, CACNA1H, CDC25B, CENPB, STAT1, ADGRA3,
CT45A8, POPDC3, AGAP1, MIXL1, CRELD1, THAP7, RAB3A, KLF13, DNPEP, CBFA2T2, MAP3K2, LLGL1, ATP5F1E, FSTL4, CLDN3, SFRP1, GOLGA8M, KLRG1, ZNF438, PUDP, AKR7A3, TSPY10, CDKL5, PACS1, TCF20,
SLC5A3, ELOB, ECHDC3, ENTREP2, SAFB, FNDC10, ULK3, ANAPC13, ERCC6, TCTA, MMAB, ADAMTS18, SVEP1, FAM78A, CD164, CASKIN1, PLA2G12A, RALGDS, SORCS3, SMURF1, GRHL1, ACE, G3BP1, SORT1, SAPCD2,
ARHGAP39, COX6A2, PMEPA1, EFNA2, FZD9, PRKCA, FTCDNL1, RCAN2, BRD1, PLPP1, CENPS-CORT, PHLDA2, ZMYND19, SERGEF, E2F1, DHRS13, PSD2, CNKSR3, POLGARF, KCTD12, CLUL1, CCDC169-SOHLH2, GTF3A, SLC25A31, SLTM,
MZB1, PDPK1, ABCB6, BNIP3, NT5C, SAYSD1, COL6A2, PNLDC1, PTPRS, FOXRED2, SUPT20HL2, SACK1F, PNMA3, GNL1, C1QC, PLAGL1, NOP14, GRK4, PIWIL1, SPG21, RBBP7, GNPDA1, POLA2, INSM1, NTN3,
KCNA7, MLH3, TRIP6, F2RL3, CDC16, RHOT2, PNMA6A, PIM3, ABCA3, KLRG2, ARC, ABCA2, HMGN1, MGAT4D, TBC1D28, CHAMP1, WASHC2A, APLN, PIP4P1, ICAM5, TRPM7, ZDHHC13, CHDH, USP32, RNF157,
GNB4, MLXIPL, NPDC1, PPY, RSL1D1, GGT6, JOSD1, STC2, WFIKKN1, TGFBRAP1, NHLRC1, MAB21L4, POU2F2, SYCE2, THRB, MAJIN, ANKRD9, WFDC1, TEC, FADS2, RNF187, PYDC1, LCORL, TIGD2, FAM13A,
MAP2K2, PHF19, RECQL4, AMIGO2, ZNF124, SF1, PROK2, DOCK3, POTEA, GRAPL, DGCR6L, SHPRH, ZNF497, APRT, NOL7, MTHFR, APAF1, IKBIP, TIMM13, BIVM-ERCC5, BIVM, EPHA8, SLC25A19, PCNT, AATF,
TXN2, USP48, TSR3, PTGER3, HSF4, ACAD9, ZNF57, WDR87, RARRES1, RMND5A, SOX11, SLC6A15, NR2F6, TENM2, RGMA, CHST8, ADAM12, IGSF9B, UBTD1, PRDM4, MAP6D1, ARRDC1, HELT, QRFP, DDX4,
SLC22A31, TIGD5, OLIG1, TMEM171, CGREF1, ZC3HAV1L, FREM3, GTPBP3, ANO8, VENTX, TMDD1, CADPS2, FAM20A, FAM124A, FAM47E-STBD1, UBE2Q2, RPLP2, GTF2A1, RABGGTA, ITGB2, AHI1, RPUSD1, SLBP, ZNF239, SEC24B,
LPCAT1, GSTT4, CHTF18, CTSD, NDUFAF7, CLCN7, RPP25, CLCN6, ZNF316, NDUFA2, H3C7, PDPR, MROH1, PKIA, NTSR2, FN3KRP, ZNF367, LOC102724560, CCDC6, CHCHD4, TMEM43, ENOPH1, HNRNPDL, TINCR, PTGES2,
COG5, LHX4, SLC15A1, AFG3L2, DGLUCY, DTNB, ASIC1, GIGYF1, UBE2R2, SCNN1G, DAZAP1, TYSND1, KCNMA1, HIRIP3, MTSS2, NPAS3, TRIM50, FKBP6, HERC3, ZNF296, LPIN2, TM2D2, GNAZ, PARD6B, PYGO1,
HNRNPD, ARG2, DERL3, TMEM120A, MFSD8, PDZD4, BNIP3L, FAM163B, WNT11, PRDM15, ZNHIT2, CD47, AUTS2, NUP50, OPN1MW3, CAMSAP1, ANKRD18A, PTK2B, ZNF511-PRAP1, ADNP2, TANC2, AREG, ATAD3A, FAM178B, SRXN1,
CHD6, SSH1, MT1HL1, CNTN3, TRIM27, FAM131B, MRPS6, CERS3, CCDC166, CEP83, ACD, TMEM263, KCNN1, FNIP1, NCOR2, CD320, KCNH8, DPEP3, IQANK1, TNS3, ZC3H18, SCAMP5, RGS9BP, HOOK3, AKAP8,
RHBDL1, PCDHGA8, DRC4, ASNS, MNX1, XPO5, NAPRT, FOXC1, PNCK, COL23A1, UNC50, COA5, RETREG1, ZNHIT3, RALGAPB, GIT1, COX7A1, POLR1D, MAFA, RCL1, KRI1, ADORA2B, ZNF541, FBXL4, DBNDD1,
ZIC5, SLC38A10, CIDEA, PGM2, REXO2, PTBP1, HS3ST6, AMZ1, HRH3, RORA, UQCR11, PTPN3, PALM2AKAP2, AGRN, USP9X, NRARP, CANX, C8G, FBXW5, WASL, DVL1, TDRD9, ATP5MJ, FAXDC2, LRP1B,
ANKRD37, POU3F1, MRPL30, ST20-MTHFS, PDCL3, SS18L1, DTWD2, TP53I11, KBTBD11, MMS19, FAM181B, THEM6, PAPSS1, FBXO15, FAM193A, EGR1, SLC37A2, KYAT1, SIGIRR, NEUROG2, PLEKHM1, PER3, GSG1L, TRIB1, MIPEP,
TMOD3, RASAL1, DRD4, AFAP1L1, KIAA1191, ARRB1, DPAGT1, HRURF, HNRNPAB, ID2, WHRN, EHD4, ARHGAP8, FZR1, FAXC, ETNK2, INHBB, UFSP1, H2BC4, TMEM65, H2AC19, RRAGD, WNT7B, SLC39A13-AS1, NAAA,
NKX1-1, YPEL3, TOLLIP, CCT6B, UAP1L1, FRMD3, PPARD, GPR68, NUPR2, MACROH2A1, BRD3, SFXN4, POLR2L, FAM81A, LAMP1, PPP1R1B, GALP, PM20D2, TBC1D3G, RNF227, CLIC1, CHIC2, CENPM, SMIM45, UCKL1,
STARD9, SPNS1, ASCL2, MATCAP2, SLC30A5, ZBED6, ZC3H11A, CDC37, AMIGO1, AOPEP, DLL4, PRKAG2, CPT1A, EIF4E, KLHL42, ACVR1B, IL34, SLC35H1, SRPX, BAX, PRR3, GLE1, RCCD1, DENND5B, UBR5,
TPRA1, ACTL6B, FBXO33, SEMA3G, PFKL, DUT-AS1, OLFM1, CMC2, CCNYL1, LTO1, ABCF1, AGPAT3, NUDT14, ISG15, PINX1, GRSF1, NAT10, ERN1, BAHCC1, FAM217B, WASHC2C, ZMAT3, PSMB3, PCGF2, IGF2R,
VEZT, FGD6, GPHN, EMC2, SKIL, LY6H, INO80C, MACROD1, RSPO4, QRICH2, HRH2, TBX4, RGS7, HOXC13, NEURL2, MRFAP1L1, CDH15, LRRC37A3, COMTD1, LRRC61, DNM2, SUSD6, LY6D, RNF228, ENO4,
S100A9, LAMTOR5, PPIH, CCND3, FHIT, CYP7B1, SH3GL1, BCOR, DDN, CBFA2T3, HOXA5, COA7, KHDRBS1, ADPRM, MCUR1, TRAPPC9, NICOL1, CAMK1, HS3ST2, PFN1, CMTM2, FJX1, NHS, WDSUB1, RAD23A,
C1QTNF8, PKN1, PHYHIPL, HCRT, MCM7, SMAD2, REV1, TSR2, TRPM2, PHC3, RIDA, ZBTB37, NFIX, MAX, ATIC, ANKRD30A, MAPT, PXDNL, HOOK1, ARL8A, EZH1, GJA3, SOS1, ZNRF3, TEF,
MSRB1, ELOVL1, TULP4, PFN3, TMEM52, CSTB, KRT38, DNAH14, LNC-LBCS, PEX5L, EXOSC10, COLEC12, ATP6V1E2, RTN4RL2, FOXM1, TULP3, ELFN2, ADAMTSL4, BCL2L10, NUBP2, DNAAF5, DCAF11, AMPD3, SLC25A13, PHAF1,
SEL1L2, GALNS, SLC22A3, GOLGA6L2, EXD1, ENTPD5, BBOF1, KCNJ9, ZNF667, IHH, EFNA3, CLUH, ALDH4A1, ENTHD1, ZNF527, TMEM132E, DOK7, ZCCHC14, BEX2, GTF3C4, TMEM258, FEN1, TMEM50B, DNMT1, S1PR2,
ALPP, PROC, PWP2, GNMT, MYZAP, MIF4GD, MAPK1, TENT4A, GBE1, ALX3, PPIC, TMEM222, SERPINA2, APOL1, TMEM120B, GNG4, MEGF11, DOCK7, MTCH2, SORBS1, IFT38, LSM14B, RGS16, TNKS2, FBXO32,
CSNK1G2, ASTN2, POLG2, SIAH2, MPST, SACK1H, CCM2, NOM1, EXOSC1, ZDHHC16, ZNF469, PIAS4, DZIP1, SHMT1, IRS2, ANKRD30BL, SATB2, CNTLN, MCRIP1, DHH, FLVCR2, BTG3, RAB4A-AS1, RABL2A, UTP18,
TPD52L2, PMVK, PYCR3, SLC25A22, B3GNT4, SKAP1, CEP19, PLK5, MRPL45, WNT10A, VSIG8, JMJD8, TLX3, DSCAM, UPF1, CLEC18A, GPR155, ALOX15, SEPTIN6, TWIST2, SLC6A7, HNF1A, NGB, SLC25A40, TRIM2,
GAL3ST3, CTAG1A, SH3RF3, FAM168B, GATA5, MORC4, ACACA, TADA2A, MPV17L, DPH1, CAMTA2, CPEB2, ARHGAP23, IFIT5, CEBPZ, KCND2, LRRC26, RBAK-RBAKDN, SLK, SEC14L3, MOV10L1, MOAP1, LYSET, SLC41A1, ATL3,
TUBGCP5, KIF17, ACP4, SPCS3, TRPV3, CSAD, SCMH1, SETD3, IRF2BP2, ZHX3, SYT5, SMIM10L2B, CCDC85B, GCC2, ANOS1, NFE2L2, MAMDC4, GPR180, STARD10, BCORL1, CALML6, LOC102724652, COLGALT2, ATP6V1B2, JAKMIP1,
WEE1, SGMS1, PSMA1, PDE3B, PABPC1, GCHFR, MED15, ZSWIM6, MRPL14, PARD3B, COG8, POLR2H, PLS3, CSPG4, CCNE2, MYBBP1A, APBB3, SLC35A4, MCF2L, FGFR1OP2, INTS13, RNF103-CHMP3, SORCS1, BMP7, ABHD18,
LATS2, CEND1, FOSB, THAP8, WDR62, ARV1, SAMTOR, MAEA, KIF13B, LRFN4, TENM4, POGLUT2, AXIN2, PYCR2, YWHAH, EEFSEC, COPS9, PNMA6E, MYO7A, MEIOSIN, NR0B1, PDCD2L, BARX1, TSLIG3A, PHF10,
ERICH3, NCR3LG1, KRTAP10-11, MAZ, MAP3K14, B3GALNT1, LRRC24, UBB, SFMBT1, MEF2A, PIK3R1, PLLP, INO80, HOOK2, CLPSL2, ERVV-2, PRDM14, NAXE, RFNG, EPB41L4B, DIPK2A, HMGA2, TSPAN7, GRIN2B, FASN,
PDXP, CARNMT1, SCRIB, METTL5, SAMD11, AK7, RHOT1, ANKRD13D, TNFSF4, TTLL4, DICER1, GOLGA7B, HAP1, VSX1, PGLYRP1, KIAA1671, FGF8, FOXK2, CA12, CRTC1, DDX49, TENT4B, THUMPD2, GRM7, HLF,
DEF6, FAM171A1, ACAP3, CLSTN1, CIMIP2B, RNF186, EMP3, GADD45G, TLE5, IRF7, EIF5B, ARHGEF5, SLC2A8, DENND1A, PRXL2C, ACY3, BEND7, LZTS1, LGALSL, PLVAP, SHISA3, SAMD1, MIOS, CCSER2, RFLNA,
TMEM42, EPB41L2, ZNF653, TBC1D22A, POLR3GL, LGI3, PRELID1, RAB24, BCLAF1, SLC25A33, C1QL1, ADAM9, HDAC4, RAPSN, CXCL16, NOTCH3, SLC2A1, PSTPIP2, HSPE1, FRYL, RNF144A, CAMSAP2, CCDC78, ACTR1B, ENDOD1,
GREB1, ZNF385B, ODAD1, HTR1D, EZH2, ZBTB34, RNF38, INPP5D, TICAM1, TRAPPC5, SCAF11, PPP2R2C, JAG2, PPIF, PHF20, COMP, ICAM2, CHN1, CBX2, TM6SF1, B3GALT6, SND1, ZNF318, DGKG, EIF3K,
MAP4K1, CT45A7, AKT2, TNFRSF1B, TPT1, CMC4, ABITRAM, ATP12A, SPTY2D1, EID3, ARHGAP20, TBC1D24, RNASEH2A, NRCAM, FICD, HMMR, NUDCD2, SLIT3, PATL1, GFM2, NSA2, DPYSL3, MGAT5B, ZNF236, INPP5F,
ISYNA1, ZFP36L2, PRR33, EIF4H, ERAP1, TTLL8, SPHKAP, TBC1D32, PHF21B, INTS15, RRBP1, STK24, RBM15, TRIM74, BORA, ASPSCR1, UTP14A, PRSS12, ZNF639, PRAG1, CCDC146, LIF, FA2H, GOLGA6L7, NPPC,
OBP2A, SHROOM2, EMD, SGSM2, ING5, DTYMK, SUPT3H, SGSM3, FAM117B, RGS12, USP36, KLHL25, FAM90A17, FAM90A16, FAM90A9, FAM90A15, FAM90A20, FAM90A5, FAM90A13, FAM90A8, FAM90A18, FAM90A14, FAM90A3, MMP16, CROCC2,
BSN, PLEKHG4B, MAN1C1, PRDX5, TRMO, KCNS2, CHD1, PRPSAP1, MYPOP, NOC3L, PEX10, CDH22, CDK3, C2CD5, AKAP17A, TMEM240, SYT7, ARID3A, FBL, LPAR1, GPATCH8, PPA1, KCNN2, PDGFA, PDZD8,
NEURL1, RDX, TXNDC16, TTYH2, BTBD9, RNASE1, TIAM1, XPOT, SPESP1, GIGYF2, HAPSTR1, TMEM47, SULT4A1, INPP5A, EPS15L1, MYO5C, NWD2, SLC26A1, NOMO2, KRTAP10-4, CNGA1, SH2D4A, TAF4, RNF5, CHD7,
NDFIP1, PLXNB3, TMEM108, ASIC3, FBXL20, FBXO22, TPK1, NETO2, SOX18, ZNF516, SLC38A2, PLD3, CTC1, DIP2A, EBPL, PIRT, TMEM116, FAM78B, KCNQ4, PARD6A, KRTAP5-11, FOXA2, GRIK3, NOP56, GAD2,
F2RL1, CYP4F22, LRRC73, MNT, F8A3, TBC1D9B, HSBP1L1, REPS1, HSPG2, WDR25, WARS1, ABCB10, ZNF559-ZNF177, GPRIN1, YY1AP1, CREG1, SLC22A23, OXCT1, PMPCA, ENTR1, FLRT2, TLE1, MYCBP2, LENG9, TMEM268,
GPANK1, HBA1, HBA2, FAM53A, CTDNEP1, THAP4, RASGEF1A, EXOSC6, SPTBN2, GPR12, SPRN, IL16, SESTD1, MAD1L1, PRICKLE1, RASGRP1, COXFA4, ZFP36, PXT1, NTF3, STX1A, IRAK1, MIMS1, RNMT, NFE2L3,
LENG1, TMEM271, HIBADH, UBFD1, EARS2, TM7SF3, SLC66A1, NLRP3, HOXB9, MAPRE3, SPG7, NEUROG1, PITPNM3, STK39, SLC16A14, NEDD4, DIPK1B, TMED3, MGST3, GNA12, USF2, FBXO41, SYNGR1, ZBTB14, MEIS2,
FAM234B, NFATC1, CD302, CYP26A1, ATP6V0A2, MTMR10, CENPVL3, CENPVL2, SF3A2, DMBX1, ARHGDIB, BRD10, USP42, HES5, KMT2C, RBPMS2, SHROOM1, EZR, BAD, AQP12A, DNAJC9, ADAMTS13, REST, CHLSN, PRDM2,
MAP2K7, EVX2, CEP72, PPP4R1, RTN4RL1, ADNP, FAM86B2, FAM86B1, IGFBP7, MGLL, MMACHC, SSTR4, MIA3, PGBD5, PPTC7, KIAA2013, CLN6, PARD6G, MFSD12, CYFIP1, PIK3CB, WAPL, VCF2, IER5L, NEFL,
BRICD5, HTR7, AKR7L, SRSF12, PLXND1, VPS37D, MICAL3, DNAJB9, PLEKHA7, BHLHE23, CYB5R3, COTL1, DPP4, ATXN2L, HMX1, GDNF, NANOS1, DIPK1C, MARCHF11, HMGN4, EFNB2, XPO6, ABTB3, ABCC3, MAPK9,
ZKSCAN2, ELOVL7, DYRK3, GMPR, TP73, WRAP73, ZC3H14, GLT1D1, CYB5A, AFAP1, DMRTA2, ZNF543, TYW1B, HOXD9, CFAP119, ELOF1, KCNH2, TFAP4, PRPF6, PCDH10, SYDE2, CHRNA3, BMP2K, MCF2L2, MAP2K3,
UBE2J2, ZNFX1, FAAP100, ART3, NXN, IRF2BPL, SEPTIN5, SP5, DUSP7, SNAI3, PARD3, BOK, GMDS, PAX2, AKR1B1, XBP1, MARCHF9, BCL11B, CD99, TIMM21, CHST15, ARNT2, KCTD11, SOCS3, LRTOMT,
PRRG1, STMN1, YY2, CCDC169, PRTN3, CDK16, NDUFAF1, EN2, CEACAM1, SPMAP2, FGF6, NBPF3, TMEM204, GPM6B, FFAR2, TUBB4A, PRSS53, IZUMO2, TRAPPC12, MTHFD1L, DVL2, ZMYM1, HPS5, TBCEL, LINC02854,
ADAT2, PEX3, IL15RA, RPEL1, CAPN8, IL13, CD55, SEMA6D, CFAP418, OTUB2, CYB561, RTN4R, SLC25A32, DNPH1, CBLL2, SMIM1, CTAGE8, ATP6V1H, G6PC3, FAM120C, ZNF341, POLR3K, SNRNP25, RPS17, STK31,
THAP12, GVQW3, CHID1, SP9, EIF3E, CACUL1, ZBTB45, AIDA, SMYD3, PHYKPL, TET3, CORO7-PAM16, CATSPERT, RUBCN, POMT1, SMIM36, ALG6, SMKR1, KDM4B, PRKAR1B, POLE4, TAF8, LIMS2, CDIP1, PPP1R14B,
FAAP24, SYNJ2, POU2F1, CUTA, AFF2, CIPC, LAMC3, MAFG, ESX1, IL32, MEIOC, PLS1, WNK3, NPBWR2, CLPX, SENP6, FRA10AC1, SGSH, ARHGDIG, DIS3L2, HSD11B2, PPP1R3B, JTB, LIPN, UGT1A1,
ABL1, CTHRC1, SIRT1, TMX4, ACCS, ONECUT1, PSTPIP1, SERPINB6, CFAP100, ITGB3BP, SLX1A, SLX1B, SLC38A5, ETFBKMT, SNX5, HSF2BP, GPR176, FADD, AJM1, LY6E, CAPN7, LGALS9C, RNF212, LDHAL6B, GPR152,
CABP4, NUDT8, KLK14, SLC25A23, IPO4, NME3, DAZ3, DAZ1, HSF1, BOP1, GLYR1, PIK3AP1, TSR1, RFESD, CAPN1, SIRPD, SMAD6, RNASEK, TXNIP, RPL8, SLC17A2, MOSPD3, PUM1, ZNF165, CEP295,
YTHDF1, TRAF7, CEMIP, CUX2, VWCE, INSL3, ARHGEF11, KCTD15, MFNG, PDE6G, VPS8, ADISSP, NTPCR, LCMT2, DIO2, TACSTD2, ARHGEF18, CCN4, ZFYVE28, SELENOP, PRUNE2, SNAI1, TTYH3, NPIPA3, RPS19,
CD300LG, ZBP1, RASSF10, COL17A1, FNDC11, GDI1, KREMEN2, RPH3AL, NFATC2, TBC1D15, NKX2-8, ATP5PO, IDH2, PDE7A, PRKRIP1, COXFA4L2, BCL7B, SSX2IP, NSMCE3, FBXO10, MOGAT1, KLK9, SLC35B2, MRGPRG, TFB1M,
SS18L2, BCAR1, ATP7A, PGK1, TBCB, DHRS7B, MEPCE, CMTR2, CENPVL1, PICK1, SMIM26, LMX1A, PNPT1, MPZ, SLC45A4, ZNF775, DRAM2, EIF2A, FOXK1, PARP6, SSTR5, EMC6, TAX1BP3, F13A1, GPN3,
GYG2, HSFX1, MAGT1, TAF6L, KHDRBS3, ROM1, ZNF395, TMEM192, RGCC, CBLN1, MFSD1, MCOLN1, SLC2A4RG, EXPH5, PIR, COASY, TBX21, SUSD5, PIEZO1, PCDH8, APOLD1, TTLL13, COLGALT1, SGO1, RNF130,
EEF1A2, TDRD1, JMJD6, RNF223, ZBED3, AGRP, RBMY1D, HLA-DMA, ATP2B1, HR, TEAD4, IFT88, MAP3K15, SPTBN4, HTR6, RNASE3, HLCS, OTUD1, GFER, CABIN1, RAB4A, RBM15B, DLX1, KATNAL2, NATD1,
SEPTIN11, NDUFA11, TMEM276, TMEM129, ARHGAP22, VPS36, FAM169A, ACTG1, TOP3B, CENPU, GPX1, VMAC, THOC7, EEA1, DRG2, GOLGA8A, EVL, FBP1, NSD1, SLC37A4, RRAGB, SLC19A1, TRMT11, ATP6V1G1, GALNTL6,
NAB2, NMT2, STK25, CCDC24, MAN1B1, AIMP2, SPAG6, SDC3, LARP4B, MYB, PCYT2, SLC35B3, MSL3, ZNF347, ALYREF, HLX, DLX4, BTF3L4, MISP3, CA7, UBXN6, RAN, TM9SF4, PLEKHF2, ZNF84,
RMDN3, ALPL, SLC19A2, RNASET2, DYRK1B, KCNJ2, MYBL2, BHLHE41, CKAP5, TBC1D7, DUS4L, KAT6A, KCTD1, ABHD16B, RCVRN, PEDS1, EXOC3, VTN, ANAPC16, RGS4, PPP2R2D, CNIH1, MTMR14, CUL4A, S100A10,
PARVG, TDRD7, MAPKAPK5, GMNN, GSN, ZNF766, KHK, PNOC, ELAC1, PDE8A, PRM3, GJB6, DYNLT2B, ZRSR2, NPLOC4, GGTLC2, THPO, PIGW, SMCHD1, PPFIA4, PLBD1, SCARA3, UBE2E2, TMEM11, MANSC1,
SDHAF1, RIMS3, SPNS2, LRRC32, PSMB10, PPFIA3, FAM131C, CALHM2, ZNF525, FMNL3, MXD3, BMAL2, PUSL1, TREX2, PRTG, DISC1, HDAC5, CACNB4, ZDHHC3, CDK20, ADO, TSNAXIP1, RANBP10, IL17C, TRUB2,
AOX1, CUL5, CCDC122, PKN2, WEE2, ZFP57, DENND2D, ADAP1, KCNK5, CIROZ, ZNG1B, CATSPERQ, SPPL3, HSF5, PPAN-P2RY11, MRLN, SEPTIN7, MYRF, SCRT2, RFX7, PPP1R35, BRI3BP, PFAS, MICB, PRSS21,
ZFR, KHDC1, CEL, LRRC15, RTKN2, ZNF250, MARS2, EIF4EBP3, TSPEAR, SYCE3, SSBP4, LRMDA, PAH, ASCL1, FLYWCH2, ZNF623, KBTBD7, ZNF613, TPTEP2-CSNK1E, CLPTM1L, NCKIPSD, NPAS2, RTL5, MSANTD1, NXF1,
GTF2H5, SERAC1, TBK1, UBE2V2, CEACAM18, TCHH, SAMD14, HROB, HOXB13, ENTREP1, TBCD, TP53BP2, TCAP, IFIH1, GCA, RSPH6A, SDF4, IGF2BP3, STK4, EPHA2, GOSR2, POLR3E, PCID2, CDC42EP2, TXLNB,
MTMR12, ATG14, PGR, GPCPD1, CCDC106, FAM241B, PRXL2B, RRAS2, UPK3B, EXOSC5, BCKDHA, GPR101, ZFP82, BHLHA15, SGO2, RGL2, SNX30, ADGRA1, PLCXD3, CCDC107, MBLAC2, LMNB2, CDHR3, ARSF, FITM2,
ACTR3B, RPS2, ATG9B, RFX1, RXRB, PITPNM2, FBXL16, ERC2, CDK9, TOX3, RFC4, STOM, CLYBL, WDR35, KLHL32, CLDN14, CRBN, WNT7A, ZMYND12, ARHGEF1, UNKL, TESC, NOTCH1, ARHGAP9, TRIM47,
RBBP8NL, RAB3GAP2, ST6GALNAC4, H6PD, MBD1, PRDM1, RBM33, KAZN, ENTPD7, TOP1MT, LYPD1, ATP7B, ALG11, AP1S2, ABCG4, CIBAR1, TNFRSF10B, GALNT6, TERT, TSPAN2, HACL2, KMT5B, SYNGR3, ZNF638, LBHD2,
VEGFB, PWWP2B, KIF19, ELOVL4, SLC35D4, PTH1R, PUS1, PHC2, VIL1, STT3B, SOX12, NIT1, OSER1, PFDN2, GSC, PODXL2, ACTN4, MARCHF1, PBX4, STK33, PTPRU, DDIT4, GPNMB, DNER, ZCCHC7,
GRM2, GJC2, SIRPB2, MTM1, CHST12, FOXP1, MBD6, PPP2R5A, TBC1D17, H2BK1, PRKN, SLC29A4, KDM6A, ANKRD34A, CLTRN, NKX1-2, PHF20L1, CPEB1, ERICH4, FOXQ1, PYGL, APOL5, WSB1, PIP4K2A, SUMF1,
LY6G6F, BTNL9, FOXO3, CD248, ZNF879, NTSR1, PEPD, CD81, CTNNBIP1, NRG4, TMEM266, CARD11, RBM19, BARHL1, DCHS2, SLC35E1, ANAPC7, KCTD16, YIPF5, SLC18A2, SOX21, AKAP1, NAPSA, GAREM2, NEK8,
STX6, LACRT, SNRNP200, EPS8, CHAF1A, PRKD2, WDR6, ATP5MC3, HUS1, ST3GAL4, ELMO3, KXD1, LONRF2, NKX6-2, SYCE1, TACC2, GZMM, CANT1, CYP4F2, DCLK3, SCYGR3, TRIP4, PCLAF, GTPBP4, PPP3CC,
PLA2G6, JMJD7, JMJD7-PLA2G4B, CPT1B, GNA13, ARL2BP, PHACTR3, ARHGAP45, PPP4R2, SSTR3, SPINDOC, CRHR2, PRDX3, TCF15, ADGRB3, NUP85, UBAP2, JUP, CARD9, LRRC38, TRPC3, TMEM97, ORAI1, MAFK, NECAB2,
PDXK, MGARP, FAM110C, SACK1D, MIS18BP1, SLC38A3, PTBP3, MED26, NRP1, DLL1, RAB31, MANSC4, ZBTB44, H2AX, ICA1, SLC20A2, PKD2L1, EN1, PACSIN1, CHRD, OGDHL, ATG12, PABPC4, LRRC47, RSPH10B2,
LDHA, TENT5D, RUVBL1, CYRIB, FRZB, TPM1, KIF1B, RPP40, CAMK2A, MED25, UCP2, COX18, F3, KRT37, TTC13, SV2B, PIP5K1B, WDR70, LGALS12, TLE6, UNC79, BTBD7, ENOX1, CRAMP1, SBK1,
GNAQ, UBE2N, SIK2, PTGR3, DUS4L-BCAP29, H2AZ2, PLTP, FZD5, GRM4, CRY1, LGALS3, WDR55, TRIM69, STX1B, CFL2, ZAR1L, DSN1, GNA11, MSL2, GLI2, PAPOLB, TSHZ2, GOLIM4, ATXN2, ZNF696,
FGF9, ARFRP1, KIDINS220, LRPPRC, PAWR, PRSS27, OSR2, HNRNPA1, CBX5, CDK6, PCNX3, MGAT4B, PACSIN3, ANKRD29, DHCR7, SOX17, OGFRL1, ASAH1, LRRC20, OSBPL8, PAG1, STN1, TGFA, LRP5, DACT2,
WFDC5, E2F2, SCNN1A, NCOA5, HAGH, SPINK2, DYNC1LI1, MAPK12, STARD7, MYO9A, ANKRD39, ANKRD23, HSPE1-MOB4, IMMT, RIMS4, UBXN2B, VCX2, VCX3A, VIPR1, OC90, SPTLC1, FBLIM1, TPGS2, KMT2A, ST14,
PLK2, ACTA2, DEAF1, YTHDC1, MBNL3, SLFN13, NES, MT2A, HOXA3, NOL4L, SAMD5, STXBP6, RHOBTB1, PRKACB, THOC5, KIZ, ATP5ME, PAQR9, DNAAF2, LRRC14, TMCC3, PHLPP2, NAA38, FOXI1, RYK,
SCT, MON1B, ALKBH4, LRWD1, DHX40, KIF12, AGTRAP, PIK3R3, CIMIP2A, DDIT3, PLEKHN1, LEF1, CDK2AP1, MAF, GRM8, SEC22A, ZNF589, CCDC27, RASA2, SHB, ADI1, PDK3, ECHDC1, TWSG1, TSC22D1,
ZNF207, MMP1, CPT1C, TRAF4, USHBP1, COL20A1, ERCC2, ZNF212, SNX13, P4HA1, CIB1, RPL3, KCNJ12, CGB7, CHAD, KRTAP4-1, TENT5A, CAMSAP3, SLC25A12, METAP1D, RASGRF2, METTL24, FLT1, ZNF483, AIRE,
TJP2, DRD1, F8, HPGD, GNL2, ZMYND15, U2AF2, ZNF263, TMEM89, SLC9A3, UNG, BFSP2, ZNG1A, GDPD3, SYT15, VARS1, SIGLEC11, LOC102724023, GCNT4, CREB3L2, PERM1, CENATAC, MLEC, SLC6A6, RAB11FIP1,
C1R, PHF5A, ZNF860, AACS, KLHL22, NPFFR1, ZNF41, BTBD16, CNNM1, RPLP0, NCOA3, ULK2, PISD, GPR137C, LARGE2, NUDT3, ATMIN, KCNA3, ABCC4, MALT1, SLC9C2, ATP13A1, PLAAT1, SLC9A7, RAB8A,
GINM1, RNF24, DYNLL1, SELENOF, OPRD1, EIF4A3, MTIF2, ARHGEF7, UNC5A, CD151, TBX10, CPLANE2, KDM7A, ZC3H7A, LMLN, DRC9, ZNF746, ARFGEF3, TRIM8, PSMC3, BRCC3, KDELR3, NPIPA8, PDHB, SRD5A1,
NSUN2, REV3L, IRX1, LDOC1, PACC1, VPS26C, MRPL41, EFNA5, LRRC42, RNF167, SLC25A11, WNT9A, OLIG2, EZHIP, UQCC2, ZNF248, VASH1, ARHGDIA, COX14, PPIB, ISM2, PSMB7, DFFB, CEP104, SORL1,
LRRC27, SPI1, SMARCD3, GPR143, NUP62CL, DNAAF6, MX2, RNF149, TIMCC, PSPC1, ARMC7, FGD1, RNF121, ANKRD33B, BATF3, HSPBAP1, NACC2, AKIP1, DENND2B, RAP2B, NGFR, SH3BP5, JKAMP, L3HYPDH, OTUD7A
